# positive regulation of fat cell differentiation

Organism: Drosophila melanogaster
Source: Gene Ontology annotations
Aspect: biological process
Evidence codes: IBA biological aspect of ancestor

Any process that activates or increases the frequency, rate or extent of adipocyte differentiation.

Genes annotated directly (1):
- Sap47 (Synapse-associated protein 47kD): involved in, IBA

Identifier: GO:0045600
Synonyms: positive regulation of adipocyte cell differentiation; positive regulation of adipocyte differentiation; up regulation of fat cell differentiation; up-regulation of fat cell differentiation; upregulation of fat cell differentiation
Parent terms: is a positive regulation of cell differentiation; is a regulation of fat cell differentiation
Regulates: positively regulates fat cell differentiation
